Organism: Mus musculus
Source: miEAA, miRBase Seed family mature

microRNAs (1):
mmu-miR-590-3p

microRNA set: AAUUUUA
